# adenine phosphoribosyltransferase deficiency

Organism: Homo sapiens
Source: Rat Genome Database disease ontology annotations
Evidence codes: EXP inferred from experiment; IAGP association of genotype and phenotype; ISS sequence or structural similarity

A purine-pyrimidine metaobolic disorder characterized by the formation 2,8-dihydroxyadenine stones and renal failure secondary to intratubular crystalline precipitation and has material basis in homozygous or compound heterozygous mutation in the gene encoding adenine phosphoribosyltransferase (APRT) on chromosome 16q24.

Genes annotated directly (1):
- APRT (adenine phosphoribosyltransferase): EXP from CTD; IAGP from ClinVar; IAGP from OMIM; 24 more

Identifier: DOID:0060350
Synonyms: 2,8-Dihydroxyadenine Urolithiasis; 2,8-Dihydroxyadeninuria; APRTD; APRT Deficiency; APRT-RELATED CONDITION; APRT-RELATED DISORDERS
Parent terms: is a autosomal recessive disease; is a urolithiasis; is a purine-pyrimidine metabolic disorder
